Set: MP_ABNORMAL_HIPPOCAMPUS_GRANULE_CELL_LAYER
Species: Mus musculus
Database: MSigDB 2026.2.Mm, Mammalian Phenotype Ontology
Description: any structural anomaly in the layer of the hippocampus composed primarily of granule cells
Exact source: MP:0008285

Members (21):
Mir124a-1hg, Apc2, Pten, Cdk5r1, Camk2a, Rnf19a, Agt, Atp1a3, Mir124a-1, Ywhaz, Hivep2, Zfp521, Tmem108, Scn1a, Reln, Psap, Rbfox3, Nedd9, Kmt2d, Zbtb18, Neurod1
